abnormal oligodendrocyte physiology
Mus musculus, Mouse Genome Informatics, Mammalian Phenotype annotations of single-gene genotypes

any functional anomaly of the neuroglia of the central nervous system that form the insulating myelin sheath of axons in the CNS

Identifier: MP:0008917
Synonyms: abnormal oligodendroglia physiology; abnormal oligodendroglial cell physiology; abnormal oligoglial cell physiology
Parent terms: is a abnormal glial cell physiology
Child terms with annotated genes: abnormal oligodendrocyte apoptosis (4)

Genes whose perturbation gives this phenotype (12):
- Clcn2 (chloride channel, voltage-sensitive 2): Clcn2<tm1Tjj>/Clcn2<tm1Tjj> PMID:24647135
- Gfap (glial fibrillary acidic protein): Gfap<tm1Ldtk>/Gfap<tm1Ldtk> PMID:8893019
- Gjc2 (gap junction protein, gamma 2): Gjc2<tm1(EGFP)Kwi>/Gjc2<tm1(EGFP)Kwi> PMID:21750683; Gjc2<tm2.1Kwi>/Gjc2<tm2.1Kwi> PMID:21750683; Gjc2<tm2.1Kwi>/Gjc2<+> PMID:21750683
- Hepacam (hepatocyte cell adhesion molecule): Hepacam<tm1.2Tjj>/Hepacam<tm1.2Tjj> PMID:24647135; Hepacam<tm1.1Tjj>/Hepacam<tm1.1Tjj> PMID:24647135
- Htt (huntingtin): Htt<tm2Detl>/Htt<+> PMID:25609071
- Kif14 (kinesin family member 14): Kif14<lag>/Kif14<lag> PMID:23308235
- Man2c1 (mannosidase, alpha, class 2C, member 1): Man2c1<tm1.1Tbec>/Man2c1<tm1.1Tbec> PMID:24550399
- Mlc1 (megalencephalic leukoencephalopathy with subcortical cysts 1 homolog (human)): Mlc1<tm1.2Nune>/Mlc1<tm1.2Nune> PMID:24647135
- Nfasc (neurofascin): Nfasc<tm1.1Brp>/Nfasc<tm1.1Brp> PMID:18573915
- S1pr5 (sphingosine-1-phosphate receptor 5): S1pr5<tm1Club>/S1pr5<tm1Club> PMID:15703400
- Sox10 (SRY (sex determining region Y)-box 10): Sox10<tm8.1Weg>/Sox10<tm8.1Weg> PMID:29361054; Sox10<tm8.1Weg>/Sox10<+> PMID:29361054; Sox10<tm1Weg>/Sox10<tm1Weg> PMID:29361054; 1 more
- Tubb4a (tubulin, beta 4A class IVA): Tubb4a<Jit>/Tubb4a<Jit> PMID:35171680

Further genes annotated to more specific terms (4):
Cntf Pycr2 Tenm4 Tnfrsf21
